Organism: Homo sapiens
Source: Probes & Drugs

Targets (4):
- ADORA1 (adenosine A1 receptor): antagonist; biochemical pActivity 9.0; cellular pActivity 8.77
- ADORA2A (adenosine A2a receptor): antagonist; biochemical pActivity 6.4
- ADORA2B (adenosine A2b receptor): antagonist; biochemical pActivity 5.4
- ADORA3 (adenosine A3 receptor): antagonist; biochemical pActivity 6.7

Compound: Derenofylline
